PMC5468686 F2
Homo sapiens, Enrichr library PFOCR Pathways 2023

Study: PMC5468686
Set type: genes read from a pathway figure of a published paper
Resource: https://pfocr.wikipathways.org/

Genes (9):
CXCL9, IL33, IL22, FOXP3, IL22B, STAT6, IL13RA1, STAT3, APC
